# bepridil CTD 00007094

Organism: Homo sapiens
Source: Enrichr library DSigDB
Set type: genes related to a drug: targets, kinase assay hits, perturbation signatures and literature links
Resource: http://tanlab.ucdenver.edu/DSigDB/DSigDBv1.0/

Genes (14):
ABCB1 ATF4 CYP3A4 DDIT3 EHMT2 EIF2A GLS IDH1 KCNA5 KCNH2 SLC8A1 TDP1 TNFRSF10B TNFSF10
